Organism: Mus musculus
Source: miEAA, GO Annotations indirect mature

microRNAs (8):
mmu-miR-665-3p mmu-miR-223-3p mmu-miR-3082-5p mmu-miR-706 mmu-miR-15a-5p mmu-miR-804 mmu-miR-3089-5p mmu-miR-1195

microRNA set: biotin import across plasma membrane (GO:1905135)
